# isomerase activity

Organism: Pseudomonas aeruginosa PAO1
Source: Gene Ontology annotations
Aspect: molecular function
Evidence codes: IEA electronic annotation

Catalysis of the geometric or structural changes within one molecule. Isomerase is the systematic name for any enzyme of EC class 5.

Genes annotated directly: enables, IEA (20):
fklB, PA0027, PA0699, PA0793, PA1405, PA1821, PA3185, PA3262, PA3717, PA3871, PA4457, PA4558, PA4949, PA5422, ppiB, ppiC1, ppiC2, ppiD, queA, slyD

Further genes annotated to more specific terms (114):
algA, algC, alr, catB, catC, cobH, dadX, dapF, dbpA, dnaB, dsbA, dsbC, dsbG, fabA, fadB, folX, galE, glmM, gyrA, gyrB, hemL, hisA, hpcD, hslU, maiA,
mtnC, murI, PA0021, PA0118, PA0428, PA0467, PA0473, PA0550, PA0709, PA0733, PA1045, PA1110, PA1255, PA1268, PA1372, PA1501, PA1866, PA1966, PA2043, PA2067, PA2152, PA2162, PA2473, PA2582, PA2613,
PA2683, PA2727, PA2840, PA3169, PA3179, PA3272, PA3297, PA3389, PA3466, PA3626, PA3844, PA3950, PA3961, PA3968, PA4088, PA4121, PA4122, PA4330, PA4401, PA4425, PA5184, PA5254, PA5523, parC, parE,
pcaB, pchA, pchB, pgi, pgm, pheA, phzF1, ppiA, priA, pslB, pslN, purE, recB, recC, recD, recG, recQ, rep, rfaD, rhl, rho, rluA, rluC, rluD, rmlC,
rpe, rpiA, ruvA, ruvB, surA, tig, topA, tpiA, trpF, truA, truB, uvrD, wbpI, wbpW

Identifier: GO:0016853
Parent terms: is a catalytic activity
Child terms with annotated genes: racemase and epimerase activity (18); cis-trans isomerase activity (22); intramolecular oxidoreductase activity (28); intramolecular transferase activity (27); intramolecular lyase activity (2); S-adenosylmethionine:tRNA ribosyltransferase-isomerase activity (1); macromolecular conformation isomerase activity (36)
